GO term: ATP-dependent chromatin remodeler activity
Species: Macaca mulatta
Database: Gene Ontology annotations
Description: An activity, driven by ATP hydrolysis, that modulates the contacts between histones and DNA, resulting in a change in chromosome architecture within the nucleosomal array, leading to chromatin remodeling.
Identifier: GO:0140658
Synonyms: ATP hydrolysis-dependent chromatin remodeler activity; ATP-dependent chromatin remodeller activity; ATPase-dependent chromatin remodeler activity
Parent terms: is a ATP-dependent activity, acting on DNA
Child terms with annotated genes: ATP-dependent histone chaperone activity (2); histone octamer slider activity (6)
Aspect: molecular function
Evidence codes: IBA biological aspect of ancestor; IEA electronic annotation

Genes annotated directly (2):
- HELLS (helicase, lymphoid specific): enables, IEA; IBA
- SRCAP (Snf2 related CREBBP activator protein): enables, IEA | contributes to, IEA

Genes annotated directly: enables, IEA (19):
CHD1L SMARCD2 SMARCA1 SMARCA4 SMARCAD1 CECR2 ARID2 MORC2 SMARCD1 SMARCE1 ARID1A SMARCB1 INO80 SMARCA5 HLTF ATRX SMARCD3 SMARCC1 SMARCC2

Genes annotated directly: enables, IBA (6):
CHD1, CHD2, CHD5, CHD6, CHD7, RAD54L2

Genes annotated directly: enables, IBA; IEA (4):
ERCC6, CHD8, CHD3, CHD4

Further genes annotated to more specific terms (3):
MYD88, SMARCA2, RSF1
